# phenylalanine-tRNA ligase activity

Organism: Candida albicans SC5314
Source: Gene Ontology annotations
Aspect: molecular function
Evidence codes: IBA biological aspect of ancestor; ISS sequence or structural similarity

Catalysis of the reaction: ATP + L-phenylalanine + tRNA(Phe) = AMP + diphosphate + L-phenylalanyl-tRNA(Phe).

Genes annotated directly (3):
- MSF1 (phenylalanine--tRNA ligase): enables, IBA
- FRS2 (phenylalanine--tRNA ligase subunit alpha): enables, IBA
- FRS1 (phenylalanine--tRNA ligase subunit beta): enables, ISS PMID:9561746 | contributes to, IBA

Identifier: GO:0004826
Synonyms: phenylalanyl-tRNA synthetase activity
Parent terms: is a aminoacyl-tRNA ligase activity
